Organism: Homo sapiens
Source: miEAA, miRTarBase mature

microRNAs (6):
hsa-let-7a-5p hsa-miR-3157-5p hsa-miR-615-3p hsa-miR-16-5p hsa-miR-330-3p hsa-miR-4293

microRNA set: PEX14
